Organism: Rattus norvegicus
Source: miEAA, GO Annotations indirect mature

microRNAs (1):
rno-let-7d-5p

microRNA set: response to herbicide (GO:0009635)
